Gene list: positive regulation of cyclic nucleotide biosynthetic process
Species: Homo sapiens
Database: Harmonizome dataset GO Biological Process Annotations
Description: Any process that activates or increases the frequency, rate or extent of the chemical reactions and pathways resulting in the formation of cyclic nucleotides. (Gene Ontology, GO_0030804)
Link: http://amigo.geneontology.org/amigo/term/GO:0030804
Set type: biological process
Association: gene-biological process associations from curated gene annotations
Measurement: association by literature curation

Genes (100):
ABCA1, ACR, ADCY7, ADCYAP1, ADCYAP1R1, ADM, ADORA2A, ADORA2B, ADORA3, ADRB1, ADRB2, ADRB3, AKAP12, AKAP5, APOE, AVP, AVPR2, CALCA, CALCR, CALCRL, CAP1, CAP2, CHRM1, CHRM2, CHRM3,
CHRM4, CHRM5, CRH, CRHR1, DRD1, DRD3, DRD4, DRD5, EDNRA, FSHR, GCG, GHRH, GHRHR, GIPR, GLP1R, GNAL, GPER1, GPR161, GPR21, GPR52, GPR65, GSK3A, GUCA1A, GUCA1B, GUCA1C,
GUCA2A, GUCA2B, GUCY1A1, GUCY1A2, HRH1, HRH2, HRH3, HRH4, HTR4, INSL3, LHCGR, MC1R, MC2R, MC3R, MC4R, MC5R, MRAP, MRAP2, MTNR1A, NF1, NOS1, NOS2, NOS3, NPPC, NPR1,
NTRK1, NTRK2, OSTN, P2RY11, PRKCA, PTGIR, PTH, PTHLH, RAF1, RAMP1, RAMP2, RCVRN, RLN2, RUNDC3A, RXFP2, TAAR1, TAAR2, TAAR5, TAAR6, TAAR8, TIMP2, TSHR, UCN, VIP, VIPR2
